Organism: Homo sapiens
Source: Enrichr library Rare Diseases AutoRIF Gene Lists
Set type: genes associated with a disease
Resource: https://amp.pharm.mssm.edu/geneshot/

Genes (117):
ABO, ACD, ALK, ANG, APP, ARC, ASL, ATR, AXL, BAD, BAX, BCR, C3, C5, CACNA1F, CAD, CAPS, CAV1, CFH, CHAT, CHIA, CHM, CIC, COL11A1, COL11A2,
COL18A1, COL1A1, COL2A1, CPD, CPM, CTNND2, DCT, DPT, DSE, ECD, EGF, EGR1, ERG, F2, F3, FAS, FBN1, FGF10, FGF2, FMOD, FOS, FRY, GALE, GAN, GEM,
GJD2, GRM6, HBA1, HGF, HP, IL6, KARS1, KIT, KY, LRP2, LTK, LUM, MAK, MARCO, MARS1, MKI67, MMD, MMP2, MMP3, MOK, MOS, MSC, MSN, MTHFR, MYOC,
NGF, NIN, NRK, NYX, PALM, PAX6, PDE6B, PDGFRA, PIP, POLE, PRDM5, PRL, PSD, PVR, RAN, RASGRF1, REN, RHO, RLF, RPE, RPGR, SMS, SRF, SRI, STAR,
STS, TEC, TGFB1, TGFB2, TGFB3, TIMP1, TIMP2, TLE5, TNF, TRPM1, TTPA, TTR, VEGFA, VIP, VPS13B, ZNF469, ZNF644

Set: Myopia 6
